Organism: Homo sapiens
Source: KEA3, STRING library
Content: functional partners from STRING

Associated proteins (845):
CTXN3, PAAF1, TUBA4A, USP25, PRKACB, PTPRN, SLC6A17, ARFGEF2, PHKG2, PACSIN1, ANKDD1A, WSB2, PSMC1, BSN, SLC2A13, HSFX1, SSH1, TNK1, ZIC4, CHRNB3, MAP3K10, DDX21, CYP4F8, MEF2B, LONRF2,
POLB, RERGL, HCN2, AKAP8, ARF1, EHBP1L1, TCF7L1, SPHKAP, GSK3B, PTPN20, HNRNPDL, PPP5D1P, STYXL1, MCM5, ADCK2, BIRC5, WDR5B, SSH3, TMT1B, TUBB6, STK32A, EIF4H, NACAD, IRAK1, RHEBL1,
SGK2, WDR73, TREH, WEE1, SIRT2, PAIP1, NTSR2, PTEN, CAMKV, GPR6, DUSP2, EIF4G1, ARL4D, CSNK2B, STK32B, ANXA13, ANXA7, ZNF680, ACTR10, GAS7, YWHAQ, ARHGAP9, SBK1, CNOT1, PTPRD,
USP9X, STK32C, DAXX, ANKRD60, DUSP1, HNRNPM, PRKAR2B, ERN1, ACTBL2, FBXL16, SUGP2, PPP2CB, FAIM2, ATP6V1G2, WSB1, SEPTIN5, MEX3B, GUCY2F, PRKCZ, TUBB1, PTPN12, USP28, SNRNP35, DLG4, IVL,
FGL1, EHBP1, KLHDC1, ANXA1, CLEC2L, PAQR6, CAMKK2, CHRM1, FRZB, CIRBP, SRF, MAP3K19, PTPRG, TBC1D15, KLHDC9, ACTL6B, MAP3K2, PTPN5, RBM34, PFKP, DUSP18, DUSP28, SRSF7, RBBP4, GAPVD1,
FBXO3, EIF4B, IP6K3, TNS4, PRKX, PDE4A, RACGAP1, TRNAU1AP, ANXA10, TEX14, PAK4, RPS25, GRID2IP, PVALB, ZNF146, RBFOX1, RASL12, BEX2, KCNF1, MAPK6, PHYHIP, PRKAR1A, CTSB, HSF2, NCCRP1,
MAPK4, HSF1, ARL5A, SHOX2, ANK3, GRIN1, INO80, MAPRE3, POLR3D, RCAN1, PROSER3, PRMT5, ARF5, PTPRT, BBOX1, POTEG, MEF2A, SPPL2C, HSF4, IQSEC2, MPPED1, RGS11, ARF4, ANKRD27, PTPN2,
OSGEPL1, CABP1, ACTL8, ATP13A1, CHRNA4, ANXA8L1, CHRNA2, A1BG-AS1, WDR59, HNRNPC, ARL5B, STYX, PRDX1, PDE2A, TSSK1B, DRP2, GAK, GK2, DAAM2, CNOT7, DYRK1A, RFC1, ABCD3, FRYL, VSTM2B,
HNRNPA2B1, CSTF2, CDK5R2, TPR, PPP3CB, CHD5, WDR5, RASL11B, ANKEF1, PPP1CA, KCNK4, PPM1D, RTL5, DPY19L2, RCAN3, HNRNPCL2, SRSF4, ACTL9, EIF2AK2, WDR27, PTPN22, PPP6C, RFPL1, HNRNPCL1, ANKRD24,
SRPK1, TEN1-CDK3, OPN4, LGI3, RASD2, UBL4A, SNCB, NCAPH2, DUSP13B, NEK4, GSK3A, SSH2, ACTA1, PIDD1, PIP4K2C, NEK1, TUBB8, CTBP1, COXFA4L2, NWD2, NOP58, OPCML, API5, SIRT1, MEF2D,
MAP3K1, WDR90, ACTC1, SHPK, SRPK2, ANKRD61, MAST1, EXTL1, LYNX1, BRSK2, RALY, TUBA8, IVD, CERS1, TRIM37, NPIPB3, ARL14, DDN, BOLL, DUSP6, PPP1CB, ANXA4, CBLN4, IGBP1, GUCY1A2,
PLK2, PNMA8B, RAVER1, PTPN23, MOB3A, CHRNB2, CDKN2A, CDC42BPA, TPM3, KCNJ4, RBM39, USP40, SELENOW, SUMO1, PLK5, ATAD2B, DMAC2, YWHAG, PSD2, KNDC1, MCM2, CAMKK1, TRA2B, POTED, SNAP91,
TMEM151A, TESK1, DCAF7, EPHA6, SYN1, DAZL, PABPC1, ROR2, AFG3L2, SRRM1, ARHGAP45, PSMC2, KCNA1, PLK4, SCRT1, CHEK2, OR14I1, HNRNPAB, RALYL, SLC6A7, DRD1, ZBTB4, NUP107, PRX, NRGN,
ATAD2, PBK, BEX1, TUBB2A, ALK, PRPF8, ARHGAP29, AHI1, EIF4G3, ANXA9, DDR1, FRK, RASD1, FMN1, NGB, BLK, ANXA8, CA10, CDK8, HNRNPA1L2, HNRNPD, HSFX2, CDC37, SIRT3, CCK,
RHOBTB2, ACTB, EFL1, CRHR1, RGS7, ACTN4, TPTE, TIA1, PDCD6IP, PPP3CA, SLIRP, POTEE, GPR4, ARL6, SKOR2, TNKS, FHL5, SGK3, YTHDF2, CTSC, RAF1, ARAF, YWHAH, JMJD6, CDKN3,
HPCA, SLC2A6, ANK1, GABRG1, RAB3A, SENP5, DUSP3, YWHAE, KCNH1, NTRK1, ROS1, DUSP29, TECR, TTBK1, GABRA6, SFXN2, SENP3, LEKR1, SLC2A10, YWHAB, FER, AMBRA1, SRSF1, ACTR1A, DUSP15,
C1QTNF4, FRMPD4, PABPC1L2B, EEF2, TRIM23, CHN1, POTEB2, RHPN1, HNRNPA0, DAD1, CLK3, AQP4, SRSF3, CALY, TNKS2, USP24, WDR13, TRA2A, TNS3, PABPC3, CAND2, TUBB, USP34, LRFN3, GYS2,
SLC13A5, ARL9, ADAM11, ADCY5, ANKLE1, ACSL3, PPP5C, MEF2C, ACTRT3, CASKIN1, DUSP5, TNNI3K, GJC2, SFRP4, DUSP23, PDK2, TRIM47, LRRC4B, HTR5A, CPNE6, STX1A, MALL, PRKACA, RBM3, TPM4,
MAPK12, SSTR4, CORO6, RNASEL, CACNG3, NKX1-2, IQSEC3, TMEM235, DIRAS1, PRKAG2, LBR, WSCD2, BIRC3, AGL, MCM7, RPTOR, HNRNPA1, ALAS2, TXK, APPBP2, MAPK15, POTEJ, CAMK2A, SHANK1, ERN2,
GRIN2C, CDKL2, ALAS1, CDKN2D, ACTR1B, SLC6A1, STK25, TUBB8B, ACTG1, EIF4E1B, INPP5J, LY6H, SNRNP70, TUBE1, DUSP26, TMEM151B, FOXC2, CLK2, SLF1, ARHGAP19, HHATL, PRKACG, BRSK1, ZCRB1, SYN2,
TTC9B, LMTK3, PSD, KIF5A, SLC12A5, PDK4, ANXA3, FGGY, ACTRT1, HTR1E, ZEB2, CDH22, RBM25, KATNA1, CERS5, TUBA1A, KLHDC10, CARNS1, SSR4, GRM5, LRRK2, RHPN2, ARF3, GUCY2D, DUSP14,
PPP4C, ZNF281, MBP, RPS6KB2, TNS1, ACTN2, ABCG4, PTPN1, INTS13, MYEF2, ARL4C, BUB1B-PAK6, ANXA6, ANXA5, STK31, RABGEF1, EIF4G2, ARL17A, EFTUD2, GK, DUSP9, PPP1CC, TOM1L2, RIT2, GABRD,
KLHDC2, PLD3, IRX2, DCAF11, SMIM43, RCAN2, EPHA5, SIRT7, KCNJ9, SRSF9, NEK3, RBM23, POTEH, SERTAD3, TRIP12, PDK1, YME1L1, LRTM2, TRDN, STK38, PCDHGC5, FBXL19, TCF7, SLC39A12, CASP8AP2,
SRSF10, RABEPK, STK26, TRRAP, MYO9B, HNRNPA3, HIPK1, FRY, ANKDD1B, KSR2, ADORA1, NUAK1, KRT31, DCAF10, ACTL7B, SRSF5, RASSF5, POTEM, FOXC1, NPIPB4, SLC2A8, CHRNE, IRGQ, CDC37L1, TLE1,
PI4KA, NYAP1, HPN, AVEN, ANKRD65, PRKAG3, ZNF618, ACTN1, TBC1D25, TBC1D21, SYNJ2, YPEL4, ANXA2, ANKRD44, MAP3K14, TRABD, SNAP25, FMN2, EML5, HACE1, TLE2, GYS1, DUSP22, DUSP12, DUSP10,
RNF4, CFAP52, BCKDK, ACTL10, EEF1G, SMARCA4, ACTRT2, PPP3CC, GFM1, ANK2, MMD2, MON2, ABL1, SLC17A7, TPM1, ATP1A1, PRPF6, SNPH, DUSP7, EPM2A, S1PR4, FAM163B, TPM2, SENP2, WDR49,
ACTN3, IPMK, CHN2, PRKAB1, OPALIN, MAPK11, DUSP16, KCNS1, ANKAR, PRKAR2A, HIP1R, ANO3, NTRK2, WDR88, PKMYT1, FBXO8, SLC32A1, USP18, PRKAB2, GBE1, GPRASP3, CDC42BPG, SRRM3, PAK5, CDC42BPB,
TIMM13, CLVS2, SIRT6, SFN, LEMD3, CSNK1D, SENP1, BIRC2, CDIPT, TP53, SGK1, ACTA2, CDC14B, TSPEAR, CNBD2, MYO9A, MAP3K3, FAM86C1P, HAPLN2, RNF112, GMIP, TMEM240, SIRT5, ABRACL, POTEF,
ARL11, HRH3, SULT4A1, STX1B, SYNJ1, WEE2, PRKCG, ACTL7A, YWHAZ, SRSF12, CDC14A, DUSP4, TGFBR2, HIP1, RIPK4, NEK5, MAG, PLK1, SLC2A12, SOHLH1, SYNPR, VRK1, WDR6, GK5, KATNAL1,
KCNC1, FBXO42, POTEI, AMHR2, RASGRF1, NUP188, USP48, ANXA11, EPHB6, RRM1, CSTF2T, SMARCA2, GPR62, CNOT8, HTR1A, SLC8A2, ADGRG6, BLVRB, PTPN18, PLK3, CDK3, EPHA4, ARL17B, TIAL1, STYXL2,
LPCAT1, TPPP, MRAS, PRKAG1, CAND1, PRDX2, AXL, DAPK3, PPP2CA, USP47, CAMK1G, IP6K1, RBBP7, PRR35, ATP2B3, PTPDC1, FLT1, WDR38, VWA5B2, PTPN7, HASPIN, MUSK, TUBB4A, DUSP21, PLRG1,
SRSF6, DHX34, CPLX1, RTN2, TUBB2B, STK38L, ZBTB47, RGS8, NUP37, TULP2, RESP18, DUSP19, IP6K2, ATP2B2, USP7, DUSP8, SLC45A1, DIRAS2, SRPK3, PDK3, KCNH3, RASL10A, ACTG2, DET1, TCEAL6,
APOM, TCF7L2, PPP4R4, BRDT, TUBB4B, NTRK3, ARL4A, LEF1, TNS2, KCNT1, DDB1, SPTBN4, SKOR1, EIF4ENIF1, TPTE2, RPS6KB1, ARL5C, PTPRZ1, POTEC, DNAJC6, MT3, KLHL1, BIRC7, ASB7, RCN1,
CEND1, TBC1D17, PASK, H3-7, LGI4, DIXDC1, PRKAR1B, KATNAL2, CPNE9, NXPH3, KCNK9, TSSK6, ANKRD53, ARFGEF1, CARTPT, PTPRR, USP41P, UNC5A, PSMC5, SERTAD1

Kinase: HIPK4 (homeodomain interacting protein kinase 4)
